HS3ST3A1
Homo sapiens, Harmonizome dataset Pathway Commons Protein-Protein Interactions

heparan sulfate (glucosamine) 3-O-sulfotransferase 3A1. Heparan sulfate biosynthetic enzymes are key components in generating a myriad of distinct heparan sulfate fine structures that carry out multiple biologic activities. The enzyme encoded by this gene is a member of the heparan sulfate biosynthetic enzyme family. It is a type II integral membrane protein and possesses heparan sulfate glucosaminyl 3-O-sulfotransferase activity. The sulfotransferase domain of this enzyme is highly similar to the same domain of heparan sulfate D-glucosaminyl 3-O-sulfotransferase 3B1, and these two enzymes sulfate an identical disaccharide. This gene is widely expressed, with the most abundant expression in liver and placenta. [provided by RefSeq, Dec 2014] (NCBI Entrez Gene Database, 9955)

Link: http://www.ncbi.nlm.nih.gov/gene/9955
Set type: interacting protein
Association: protein-protein associations from low-throughput or high-throughput protein-protein interaction data
Measurement: association by data aggregation

Genes (13):
HSPG2, SDC4, GPC6, GPC4, AGRN, GPC2, GPC1, UPF2, GPC5, SDC2, SDC3, SDC1, GPC3
